Phenotype: 2-4 finger cutaneous syndactyly
Species: Homo sapiens
Database: Human Phenotype Ontology gene annotations
Description: A soft tissue continuity in the anteroposterior axis between the second (index) to the fourth (ring) finger that extends distally to at least the level of the proximal interphalangeal joints.
Identifier: HP:0010709
Synonyms: Syndactyly of second to fourth fingers; Webbed index through ring fingers
Parent terms: is a Cutaneous finger syndactyly

Genes with this phenotype in their diseases (5):
- CDH3 (cadherin 3): EEM syndrome (OMIM:225280, 1/5)
- NECTIN4 (nectin cell adhesion molecule 4): ectodermal dysplasia-syndactyly syndrome 1 (OMIM:613573, 3/6)
- TWIST1 (twist family bHLH transcription factor 1): Sweeney-Cox syndrome (OMIM:617746, 1/2)
- NECTIN1 (nectin cell adhesion molecule 1): cleft lip/palate-ectodermal dysplasia syndrome (OMIM:225060, 1/1)
- CDC45 (cell division cycle 45): Meier-Gorlin syndrome 7 (OMIM:617063, 1/15)
